Organism: Homo sapiens
Source: CellMarker 2.0
Tissue: Bone marrow
Condition: Multiple Myeloma

Marker genes (1):
- PTPRC (protein tyrosine phosphatase receptor type C): reported as CD45; experiment (PMID 35297204); review (PMID 35017721)

Cell type: Immune cell, Bone marrow, Multiple Myeloma
Cell Ontology: CL:0000738
Papers: Single-cell profiling of tumour evolution in multiple myeloma - opportunities for precision medicine. Nature reviews. Clinical oncology 2022 (PMID 35017721) | Single-cell RNA-seq reveals clonal diversity and prognostic genes of relapsed multiple myeloma. Clinical and translational medicine 2022 (PMID 35297204)
